Organism: Homo sapiens
Source: miEAA, miRBase Seed family mature

microRNAs (1):
hsa-miR-4485-5p

microRNA set: CCGCCUG
